Organism: Mus musculus
Source: miEAA, GO Annotations indirect mature

microRNAs (8):
mmu-miR-1195, mmu-miR-190a-5p, mmu-miR-541-5p, mmu-miR-216b-5p, mmu-miR-1199-5p, mmu-miR-1896, mmu-miR-3089-5p, mmu-miR-5135

microRNA set: purinergic nucleotide receptor signaling pathway (GO:0035590)
